Organism: Homo sapiens
Source: ChEA3 tissue library, colon
Content: genes co-expressed with the factor in samples of this tissue

Co-expressed genes (300):
KHDC1L, CSAG3, PTH2, GTSF1, NKX2-8, SHISA8, NPW, GPAT2, RTN4RL2, DNAAF3, KCNH3, KLHL17, CST6, GABRD, TNNT1, AMH, MAGEB2, CSAG2, CDT1, CPNE7, MAGEA2, HOXC9, ISYNA1, B4GALNT1, ARL14EPL,
LHX2, HAS3, KHSRPP1, CTU2, SLC22A31, BOP1, TNNI3, ANKRD19P, CILP2, OTX1, RECQL4, FBXL16, DKK1, HGS, RASGEF1A, M1AP, LARGE2, MAGEA3, KCNQ2, DMKN, RP1-85D24.1, RAC3, PNPLA5, HS3ST1, RTBDN,
PRRT4, ICAM5, CHD5, GABRQ, GAL, HBE1, CRLF1, SLC10A4, GRIN2D, KREMEN2, SPDYC, XAB2, ELFN2, TMEM151A, PRAME, TP73, ZIC2, POMGNT2, PITX3, CPLX1, ARHGEF19, KRTAP2-3, PUF60, FAAHP1, WNT3A,
CGB7, TAF9P3, CCDC137, BYSL, VARS1, ALYREF, LMX1B, FOSL1, NKX6-1, GPS1, GSTM3P1, NEDD9, CTB-60B18.23, CSF2RBP1, NXPH4, UBE2S, HIGD1AP4, KRTAP2-2, TK1, DIRAS1, KCNK13, PAX2, TGFBR3L, MEIOSIN, SYT3,
RBMXL2, MSLNL, WNT16, ATAD3A, C2CD4C, NMU, AP3S1, GCSH, FOXC1, NOC2L, RP11-325O24.5, PLAC8L1, GFY, SLC4A11, RBP7, ADGRL1, TNFRSF18, AC132008.1, SLC27A6, NME1, TUBB4A, RP11-114H23.3, LRFN1, ACTR5, PLK1,
POLRMT, SLC4A3, MRPL38, TWNK, TRIM28, NUP85, SHOX2, PDP1, PKN3, PKMYT1, SPINDOC, TUBG1, TYMS, PSMC5, CTXN1, TMEM221, UBE2O, PWP2, RP11-11A9.1, RRP9, TLX3, CCDC124, CFAP77, MAFF, TONSL,
NDUFAF8, NUP188, ACD, AKAP12, FSD1, CYP4F22, LAPTM4B, DHX30, KLC2, DBNDD1, ZNF579, EXOSC4, LRRC14, KLK8, PWWP3B, UCN, NLRP2, HES4, TMEM201, ABHD10, EEF1A2, EMC8, PRMT5, NPM2, GTF2H4,
RPRML, TCF25, NPM3, CFAP46, FASN, FOXD4L4, ASIC3, KISS1R, GTPBP3, PLEKHN1, KRTAP2-5P, WRAP73, FANCA, CH17-38B12.4, MSX1, NTSR1, SNAPC4, PAK6, GSTT2, MACROH2A2, ZNF503, SULT4A1, RNF208, LMTK3, GBX1,
RHPN1, FOXD4, NT5C3B, GCAT, PABIR2, CGB2, PPRC1, KIF18B, SLC35F3, DNMT1, POLR3G, GAMT, H2AX, SLC16A8, CDC20, RP5-882O7.1, FBXO41, CYP24A1, SH2D5, MEN1, SRP68, MAPT, PRMT1, KRT10-AS1, TBCD,
UTP4, STIP1, PPP1R1C, TMEM59L, NALF2, ARHGAP39, INPP5E, PHLDA2, DNAAF5, EXOSC9, RNPS1, PSG2, PYCR1, KHSRP, ESPL1, ACOT7, IGF2BP3, PPP2R2C, TSPAN5, CACNA2D2, MCM5, AC008268.2, ADM5, GPR87, NACC1,
THOP1, ZDHHC11, WDR46, UNC13A, MAD2L2, GEMIN4, LINGO1, PRR22, GINS2, ANKRD11, PACSIN1, SLC6A17, PTBP1, PABPC4, MCIDAS, PFKP, FAM171A2, PRRG3, P2RY11, MAGEA2B, PDF, ZIC5, NUTF2, CCDC63, BCL2L12,
TRBV8-2, RP11-281P11.1, FOXK2, TEDC2, RUVBL2, NCAPH2, WNT10B, SRRM3, FAM131C, MAPK12, ATAD3B, CDR2L, NAT14, FRMD5, CYCSP10, NAT9, C19orf81, MALSU1, PRR7, FSCN1, MROH6, NELFA, CDH3, TSSK5P, DRC4

Transcription factor: IRX4 (iroquois homeobox 4)
